GO term: cell differentiation involved in kidney development
Species: Rattus norvegicus
Database: Gene Ontology annotations
Description: The process in which relatively unspecialized cells acquire specialized structural and/or functional features that characterize the cells of the kidney as it progresses from its formation to the mature state.
Identifier: GO:0061005
Parent terms: is a cell differentiation; part of kidney development
Child terms with annotated genes: epithelial cell differentiation involved in kidney development (37); mesangial cell differentiation (7); DCT cell differentiation (1); kidney interstitial fibroblast differentiation (2); mesenchymal cell differentiation involved in kidney development (5); renal vesicle progenitor cell differentiation (1); kidney smooth muscle cell differentiation (1)
Aspect: biological process
Evidence codes: ISO sequence orthology

Genes annotated directly (3):
- Gli3 (GLI family zinc finger 3): acts upstream of or within, ISO
- Glis2 (GLIS family zinc finger 2): acts upstream of or within, ISO
- Ptch1 (patched 1): acts upstream of or within, ISO

Further genes annotated to more specific terms (43):
Cd2ap, Cd34, Mef2c, Acta2, Grem1, Hs3st3b1, Nphs2, Six2, Hs3st3a1, Lamb2, Sall1, Gdnf, Podxl, Pdgfb, Ednra, Amer1, Hes1, Mtss1, Pax8, Edn1, Asxl1, Pax2, Osr1, Ampd2, Ptpro,
Prom1, Gpr4, Myo1e, Notch1, Foxj1, Wt1, Foxc2, Tshz3, Smo, Jag1, Cd24, Basp1, Tcf21, Magi2, Klf15, Notch2, Ext1, Pou3f3
